Organism: Homo sapiens
Source: miEAA, miRPathDB GO Cellular component mature

microRNAs (3):
hsa-miR-26a-1-3p, hsa-miR-26a-2-3p, hsa-miR-6731-3p

microRNA set: GABA receptor complex
